# Albendazole oxide

Organism: Homo sapiens
Source: DSigDB
Evidence: PubChem bioassay activity

Targets (1):
- NR1H4 (nuclear receptor subfamily 1 group H member 4)
